# CATARACT, ANTERIOR POLAR

Organism: Homo sapiens
Source: DisGeNET, curated associations
Class: Disease or Syndrome

Associated genes (4):
- CRYAA (crystallin alpha A): score 0.30; ORPHANET; 1 papers
- CRYBA2 (crystallin beta A2): score 0.30; ORPHANET; 1 papers
- CRYBB3 (crystallin beta B3): score 0.30; ORPHANET; 1 papers
- CRYGB (crystallin gamma B): score 0.30; ORPHANET; 1 papers

UMLS: C1855179
